endocytosis, site selection
Candida parapsilosis CDC317, Gene Ontology annotations

The process of selecting and or marking the position where endocytosis will occur.

Identifier: GO:0120207
Parent terms: is a protein localization to cell periphery; part of endocytosis
Aspect: biological process
Evidence codes: IEA electronic annotation

Genes annotated directly (1):
- CPAR2_110020 (uncharacterized protein): acts upstream of or within, IEA
